ectodermal dysplasia 10B
Xenopus tropicalis, Alliance of Genome Resources disease annotations

A hypohidrotic ectodermal dysplasia that has material basis in homozygous or compound heterozygous mutation in the EDAR gene on chromosome 2q13.

Identifier: DOID:0111665
Synonyms: AUTOSOMAL RECESSIVE HYPOHIDROTIC ECTODERMAL DYSPLASIA SYNDROME; ECTD10B; ectodermal dysplasia 10B, hypohidrotic/hair/nail type, autosomal recessive; ECTODERMAL DYSPLASIA 10B, HYPOHIDROTIC/HAIR/TOOTH TYPE, AUTOSOMAL RECESSIVE; EDA
Parent terms: is a autosomal recessive disease; is a hypohidrotic ectodermal dysplasia
Evidence codes: IEA electronic annotation

Associated genes (1):
- edar (ectodysplasin A receptor): implicated via orthology, IEA based on EDAR (Hsa)
